chemical compound accumulation: decreased (fatty acid)
Saccharomyces cerevisiae S288C, Saccharomyces Genome Database phenotype annotations

Parent terms: is a chemical compound accumulation: decreased

Genes whose perturbation gives this phenotype (2):
- ACB1 (long-chain fatty acid transporter ACB1): null, homozygous diploid, epoxiconazole (3.05μM), significant decrease in the quantity of fatty acid in the null mutant treated with the IC50 concentr PMID:32919014; null, homozygous diploid, flusilazole (19.67μM), significant decrease in the quantity of fatty acid in the null mutant treated with the IC50 concentr PMID:32919014; null, homozygous diploid, penconazole (20.53μM), significant decrease in the quantity of fatty acid in the null mutant treated with the IC50 concentr PMID:32919014; 2 more
- ELO2 (fatty acid elongase ELO2): null, homozygous diploid, epoxiconazole (3.05μM), significant decrease in the quantity of fatty acid in the null mutant treated with the IC50 concentr PMID:32919014; null, homozygous diploid, flusilazole (19.67μM), significant decrease in the quantity of fatty acid in the null mutant treated with the IC50 concentr PMID:32919014; null, homozygous diploid, penconazole (20.53μM), significant decrease in the quantity of fatty acid in the null mutant treated with the IC50 concentr PMID:32919014; 2 more
